SNAP25 (Homo sapiens): relations recorded in MSigDB transcription factor motif sets

SNAP25 has its expression controlled by ALX4; AR; ARNT; ATF1; ATF2; ATF3; CDX2; CREB1; EGR2; EGR3; EGR4; FOXA1; FOXF2; FOXM1; GFI1; HNF4A; JUN; LEF1; MAF; MAX; MAZ; MEF2A; MYC; NR2F2; POU3F2.
SNAP25 has its expression controlled by REST; TCF3; TFAP4; YY1; ZEB1.